# abolished protein phosphorylation during cellular response to ionizing radiation

Organism: Schizosaccharomyces pombe
Source: PomBase single-locus phenotype annotations

A cellular process phenotype observed in the vegetative growth phase of the life cycle in which the phosphorylation of one or more specific proteins, or of specific protein sites, does not occur during a cellular response to ionizing radiation.

Genes whose perturbation gives this phenotype (6):
- pdp1 (PWWP domain protein Pdp1): pdp1delta (deletion, western blot used in manual assertion) PMID:19250904
- rad3 (ATR checkpoint kinase Rad3): rad3-D2249E (amino_acid_mutation, Not assayed or wild type, Western blot assay) PMID:10559981; rad3delta (deletion, Western blot assay) PMID:10559981; rad3delta (deletion, Western blot assay) PMID:26368543
- crb2 (DNA repair protein): crb2delta (deletion, Western blot assay) PMID:17936710
- rad4 (BRCT domain protein Rad4): rad4-T15V (amino_acid_mutation, Not assayed or wild type, Western blot assay) PMID:24074952; rad4-K56A (amino_acid_mutation, Not assayed or wild type, Western blot assay) PMID:24074952; rad4-K56E (amino_acid_mutation, Not assayed or wild type, Western blot assay) PMID:24074952
- set9 (histone lysine H4-K20 methyltransferase Set9): set9delta (deletion, western blot used in manual assertion) PMID:19250904
- rad9 (checkpoint clamp complex protein Rad9): rad9-T82A,T159A,T225A,T412A,S423A (amino_acid_mutation, Not assayed or wild type, Western blot assay) PMID:15155581; rad9-T225A (amino_acid_mutation, Not assayed or wild type, Western blot assay) PMID:15155581; rad9-T82A,T159A,T225A (amino_acid_mutation, Not assayed or wild type, Western blot assay) PMID:15155581; 1 more

Further genes annotated to more specific terms (1):
hus1

Identifier: FYPO:0002471
Synonyms: abolished protein phosphorylation during cellular response to ionizing radiation during vegetative growth; abolished protein phosphorylation during cellular response to IR; protein phosphorylation abolished during cellular response to ionizing radiation
Parent terms: is a abolished protein phosphorylation during vegetative growth
Child terms with annotated genes: abolished histone H2A phosphorylation during cellular response to ionizing radiation (1); abolished protein phosphorylation during mitotic G2 phase during cellular response to ionizing radiation (2)
